PMC3836776-pone.0079886.s002.xlsx-UP Genes 12 Vs 0-Gene Symbol
Homo sapiens, Enrichr library Rummagene signatures

Study: PMC3836776
Set type: gene sets mined from supplementary tables of open-access papers
Resource: https://rummagene.com/

Labelled up (1016):
AASS, ABCA1, ABCG1, ABHD17C, ABHD3, ABI1, ABI2, ABR, ABRAXAS1, ACBD4, ACBD5, ACOT13, ACSM3, ACVR1, ACVR1B, ADAT2, ADK, ADM, ADPRM, ADRB1, ADSS1, AFF3, AFF4, AFTPH, AGGF1,
AGO3, AHI1, AIDA, ALDH1A2, ALDH7A1, ALKBH1, AMIGO2, AMOT, ANAPC10, ANK2, ANK3, ANKDD1A, ANKRD13C, ANKRD17, ANKRD34B, ANKRD37, ANO5, ANO6, ANP32E, APP, APPBP2, APPL1, ARAP2, ARG2, ARHGAP29,
ARHGEF3, ARHGEF9, ARID5B, ARL6, ARPP19, ASNSD1, ATF2, ATG10, ATG3, ATM, ATP11B, ATP8A1, ATRX, ATXN3, B4GALNT1, BASP1, BCAR3, BCAT1, BCHE, BCL11A, BCL6, BCLAF3, BDP1, BEND4, BICD2,
BLOC1S5, BMAL1, BMPER, BMPR1A, BMPR1B, BNIP3L, BPNT1, BRCA1, BRWD1, BTAF1, BTF3L4, BTN2A1, BTN2A2, BTN2A3P, CA13, CACNB4, CACYBP, CALCA, CALD1, CALML4, CAMK1D, CAMTA1, CAPRIN2, CARMIL1, CARNMT1,
CBLB, CBX5, CCDC112, CCDC181, CCDC6, CCDC80, CCDC88C, CCDC90B, CCNJ, CCP110, CD302, CD55, CDADC1, CDC25A, CDC27, CDC37L1, CDH1, CDK5R1, CDK6, CDS1, CELSR2, CENPF, CENPL, CENPP, CEP170,
CEP19, CEP20, CEP44, CEP57, CEP57L1, CETN3, CHCHD7, CHD7, CHD9, CHRAC1, CHRNA5, CHST9, CIAO2A, CILK1, CLEC2D, CLEC4A, CLGN, CLK4, CMC1, CNEP1R1, CNOT8, CNPY2, CNST, CNTN1, COA5,
COL13A1, COL14A1, COL25A1, COL4A6, COL5A1, COL5A2, COL9A3, COMT, CPE, CPEB2, CPEB4, CPNE3, CRACR2A, CRCP, CREB1, CREB3L2, CREB5, CREBBP, CREBRF, CRYM, CSAD, CSNK1G1, CSNK1G3, CSNK2A2, CSPP1,
CTDSPL2, CTSL, CTSV, CTTNBP2, CTTNBP2NL, CWC22, CWC27, CXCR4, CYP51A1, CYSTM1, CYTH3, DCPH1, DDB2, DDIT4, DDX17, DEK, DENND3, DENND4A, DHFR, DHFR2, DHRS7, DICER1, DIXDC1, DLG3, DLL1,
DMAC1, DMXL1, DNAJC21, DNAJC27, DNAL1, DOCK4, DOCK9, DPP4, DRAM1, DSE, DSN1, DTWD1, DUSP8, DYRK3, DZIP1, EDEM3, EDIL3, EDNRA, EDNRB, EEF1AKMT2, EEF2K, EFCAB14, EFEMP1, EFHD1, EFNA4,
EIF2AK1, EIF2AK3, EIF4E, EIF4G3, ELAVL2, ELK3, ELMOD2, EML5, EMP2, EMSY, ENAH, ENPP5, ENTREP3, EPCAM, ERCC8, ERO1A, ESCO1, ESF1, ESRRG, ETFDH, ETV1, F11R, F3, FADS1, FAHD1,
FAM135A, FAM13C, FAM184A, FAM199X, FAM53A, FAM76A, FAM76B, FANCD2, FBXL16, FBXL20, FBXL4, FBXO3, FBXO38, FBXO45, FBXW11, FCHSD2, FER, FGF2, FKBP1A, FKBP1C, FKBP7, FLRT3, FLT1, FN1, FNBP1L,
FOXF1, FOXN2, FOXN3, FOXP1, FOXRED2, FRA10AC1, FREM2, FRMD4B, FUBP3, FXR1, FYCO1, FYRD1, G2E3, GAB1, GABPB1, GALK2, GAP43, GATA3, GCFC2, GCNT1, GDPD1, GFPT1, GGPS1, GHR, GIN1,
GIT2, GJC1, GK5, GKAP1, GLDC, GLIS2, GLRX, GNE, GNG12, GNG2, GNL3L, GNPDA2, GNPTAB, GOLGA3, GORAB, GPALPP1, GPC2, GPC4, GPD1L, GPM6A, GPN3, GPR155, GPR160, GPX8, GRAMD1B,
GRB14, GREB1, GRIP1, GSTO2, GULP1, GYPC, H2AZ2, HAUS2, HAUS6, HDHD2, HEATR5A, HECTD2, HERPUD2, HEY2, HIVEP1, HMGCS1, HMGN5, HOMER1, HOOK3, HOPX, HOXB3, HOXB5, HPS4, HPSE, HRK,
HS2ST1, HSBP1L1, HSD17B11, HSP90B1, HSP90B2P, HSPA13, HSPA1B, HSPA8, HYCC2, IBTK, ICE2, ID2, IER3, IFNLR1, IFT74, IFTAP, IGDCC4, IGF2BP2, IGFBP5, IGFBP7, IKZF2, IL12A, IL17RD, INHBE, INPP5F,
INSIG1, INTS6, IPO5, IQGAP1, IRAK2, IRF2, IRF2BPL, ITGA6, ITGB1, ITGB3BP, ITPR1, JADE1, JAG1, JMJD1C, JPH1, JUN, KANK1, KANSL1, KBTBD3, KCNC4, KCNG3, KCNH2, KCNJ11, KCNK1, KCNT2,
KCTD10, KCTD18, KDM4B, KHDRBS3, KIZ, KLF10, KLF7, KLF9, KLHL23, KLHL28, KLHL8, KLRG1, KMT2E, KNOP1, KRABD5, L2HGDH, LAMB1, LATS2, LAYN, LCORL, LDHC, LEPR, LETM1, LHX1, LHX8,
LIMCH1, LIMD1, LIN7A, LIPT1, LITAF, LMBR1, LMO2, LMO7, LOX, LPIN2, LRATD2, LRBA, LRP11, LRP2, LRP4, LRRC28, LRRC3, LRRC57, LRRC69, LRRFIP1, LSM11, MAGOHB, MAK, MAP1B, MAP3K15,
MAP3K2, MAP4K5, MAP9, MAPDA, MAPT, MATCAP2, MBD4, MBNL2, MCCC2, MCFD2, MCM8, MCM9, MCUB, MDM4, MED13L, MED21, MED31, MEF2A, MEF2D, MEIS1, MET, METTL15, METTL15P1, METTL5, MEX3B,
MEX3C, MFAP3L, MFSD8, MGA, MGST1, MICA, MICB, MICU3, MIER1, MIMS1, MINAR1, MIPOL1, MKX, MLF1, MMUT, MOB1A, MOSPD2, MPHOSPH9, MPP7, MPPED2, MRC2, MRPL30, MRPS14, MRS2, MRTFB,
MSANTD3-TMEFF1, MTAP, MTHFD1L, MTRFR, MYCBP, MYCL, MYCLP1, MYLIP, MYLK, MYO10, MYO1E, MYO5A, MYO6, NAA15, NAA16, NAA25, NAB1, NABP1, NADK2, NAPEPLD, NAV1, NBEA, NCAPG2, NCOA3, NDC1,
NDNF, NDST1, NDUFAF7, NDUFB6, NDUFS2, NDUFV3, NEDD1, NEFL, NEK1, NEK6, NEMF, NEXN, NFE2L3, NFKBIZ, NFX1, NHLRC2, NHLRC3, NHSL1, NID2, NIPA1, NNT, NPHP3, NPNT, NPY1R, NRCAM,
NRIP1, NRXN3, NSD1, NSG1, NSUN6, NT5C2, NTAQ1, NUDCD1, NUDT12, NUDT21, NUMB, ODF2L, OGFRL1, ONECUT2, OSBPL1A, OSBPL6, OSBPL8, OSGEPL1, OSR2, OSTM1, OTUD4, OXR1, OXTR, P4HA1, PABPC4L,
PALM, PALS1, PANK1, PANK3, PAPOLG, PAQR5, PARD6B, PARP1, PATJ, PAWR, PAX6, PBX1, PCBP2, PCDH18, PCDH9, PCGF5, PCLAF, PCMTD1, PCNX4, PCSK6, PDCD6, PDE5A, PDGFRL, PDK1, PDK4,
PDS5B, PDZRN3, PELI1, PEX1, PGAP1, PGGT1B, PHACTR2, PHAX, PHC3, PHF3, PHLDB2, PHTF2, PIBF1, PIGX, PIK3IP1, PLA2G12A, PLAG1, PLAGL1, PLCB4, PLD1, PLOD2, PM20D2, PMEPA1, PMS1, PNISR,
PNPLA8, PNRC1, POC1B, POFUT3, POLK, POLR1E, PPIG, PPM1B, PPM1D, PPP1R12A, PPP1R3E, PPP1R8, PPP2R3C, PPP4R2, PPP4R4, PRDM8, PRMT3, PROS1, PRP4K, PRPF39, PRR15, PRRC2C, PSME2, PTBP2, PTBP3,
PTCH1, PTER, PTGR2, PTGS2, PTPN3, PTPRF, PTPRS, PTX3, PXMP2, QKI, QPCT, RAB18, RAB26, RAB29, RAB33B, RAB39B, RABGAP1L, RAD51AP1, RALA, RAPGEF5, RASA4, RASA4B, RBIS, RBM15, RBM18,
RBM20, RBMS1, RCOR3, RDH11, RECK, RETREG1, RFESD, RFFL, RFX2, RGS10, RGS2, RGS5, RHOBTB1, RHOBTB3, RHPN2, RHPN2P1, RIC1, RIPK2, RIT1, RMI1, RNF11, RNF125, RNF128, RNF13, RNFT1,
RO60, ROBO2, ROR2, RORA, RPE, RPEL1, RPGRIP1L, RPIA, RPL22L1, RPL31, RPL37A, RPL37AP8, RPS29, RPS6KB1, RRAGD, RREB1, RSF1, RSRC2, RSRP1, RTN4, RUBCNL, RUNDC3B, S1PR1, SAFB2, SAMD4A,
SAMTOR, SAP30L, SAT1, SATB1, SBF2, SCAMP1, SCLT1, SCRN3, SDHB, SEC24A, SELENOP, SEMA3C, SEMA3D, SENP7, SERAC1, SERTAD4, SETDB2, SFXN1, SGTB, SH3BP5, SH3GL3, SH3RF1, SH3YL1, SHISA3, SHPRH,
SIAE, SIPA1L2, SIX4, SKIDA1, SLC12A4, SLC17A5, SLC22A15, SLC25A27, SLC2A13, SLC35D3, SLC35F5, SLC39A6, SLC8A1, SLC9A2, SLCO4C1, SLF1, SLMAP, SMAD2, SMAD6, SMC2, SMIM12, SMIM8, SNAPC1, SNRNP48, SNX13,
SNX16, SNX24, SNX25, SOCS5, SOCS6, SOD2, SORBS1, SOX21, SOX4, SOX7, SP8, SPAG9, SPATA33, SPIDR, SPIRE1, SPOCK3, SPRED1, SPRYD4, SRRM2, SSR1, ST6GAL1, ST6GALNAC3, ST8SIA4, STARD9, STC2,
STIL, STK35, STK4, STMN3, STRBP, STRN3, STYX, SUGT1, SUMO1, SUMO3, SUN1, SUSD6, SUZ12, SYNCRIP, SYT11, SZRD1, TAB3, TADA3, TAF1A, TAF1B, TAF9, TAOK3, TASP1, TATDN1, TATDN3,
TBC1D32, TBC1D8B, TBCCD1, TBP, TC2N, TCERG1, TCF12, TCF7, TENT4B, TENT5C, TEP1, TET1, TFDP2, TGM2, THAP2, THOC2, THRB, TLCD5, TMA16, TMCC3, TMED4, TMEFF1, TMEM100, TMEM106B, TMEM108,
TMEM123, TMEM135, TMEM144, TMEM161B, TMEM237, TMEM245, TMEM25, TMEM255A, TMEM45A, TMEM65, TMEM67, TMEM68, TMF1, TMPO, TMTC3, TNNT1, TNRC6A, TOM1L1, TOP1, TPD52, TPM1, TPM2, TPM4, TPMT, TPRKB,
TRAPPC13, TRAPPC2, TRIM13, TRIM2, TRIM23, TRIM35, TRIM7, TRIM8, TRIM9, TRNT1, TSLIG1, TSNAX, TSPAN13, TSPAN2, TSPAN7, TTC39C, TTC9C, TUBE1, U2AF2, UBA2, UBE2H, UBE2K, UBE2L6, UBE2W, UBE3D,
UBL5, UBLCP1, UBR3, UBXN7, UFM1, UGGT2, UQCRB, UQCRH, UQCRHL, USF2, USP10, USP25, USP31, USP32, USP46, USP6, USP6NL, VAMP4, VASH2, VAV3, VCAN, VDR, VEGFA, VGLL3, VLDLR,
VWA8, VWDE, WASHC4, WDR17, WDR33, WDR4, WDSUB1, WLS, XRRA1, YAF2, YEATS2, YIPF4, YIPF5, YPEL2, YTHDC2, ZBED4, ZBTB1, ZBTB14, ZBTB21, ZBTB4, ZBTB41, ZBTB6, ZBTB8A, ZC3HAV1L, ZCCHC10,
ZCCHC2, ZDHHC11, ZDHHC11B, ZDHHC2, ZEB2, ZFP1, ZFP14, ZFR, ZFX, ZFYVE16, ZIC3, ZKSCAN3, ZKSCAN4, ZMYM2, ZMYM5, ZMYM6, ZNF117, ZNF148, ZNF169, ZNF184, ZNF2, ZNF202, ZNF23, ZNF235, ZNF236,
ZNF250, ZNF266, ZNF267, ZNF268, ZNF276, ZNF277, ZNF292, ZNF326, ZNF354B, ZNF397, ZNF398, ZNF423, ZNF449, ZNF451, ZNF484, ZNF490, ZNF551, ZNF561, ZNF562, ZNF585A, ZNF585B, ZNF595, ZNF609, ZNF638, ZNF639,
ZNF644, ZNF708, ZNF716, ZNF718, ZNF726, ZNF728, ZNF732, ZNF780A, ZNF8, ZNF800, ZNF90, ZNRF1, ZRANB3, ZXDA, ZXDB, ZYG11A
